# pituitary cancer

Organism: Homo sapiens
Source: Rat Genome Database disease ontology annotations
Evidence codes: IAGP association of genotype and phenotype

An endocrine gland cancer located in the pituitary gland located at the base of the brain.

Genes annotated directly (1):
- PRKCA (protein kinase C alpha): IAGP from ClinVar PMID:28492532

Identifier: DOID:1785
Synonyms: cancer of pituitary; cancer of the pituitary; malignant pituitary neoplasm; malignant tumor of pituitary gland; pituitary cancers; pituitary gland cancer
Parent terms: is a endocrine gland cancer; is a Pituitary Neoplasms
